Disease: Cranial nerve compression
Species: Homo sapiens
Database: DisGeNET, all sources
UMLS: C0521670
Class: Disease or Syndrome

Score 0.1 to 0.3 (18):
- DLST (dihydrolipoamide S-succinyltransferase)
- FH (fumarate hydratase)
- HNRNPA1 (heterogeneous nuclear ribonucleoprotein A1)
- HNRNPA2B1 (heterogeneous nuclear ribonucleoprotein A2/B1)
- MAX (MYC associated transcriptional regulator X)
- MDH2 (malate dehydrogenase 2)
- RET (ret proto-oncogene)
- SDHA (succinate dehydrogenase complex flavoprotein subunit A)
- SDHB (succinate dehydrogenase complex iron sulfur subunit B)
- SDHC (succinate dehydrogenase complex subunit C)
- SDHD (succinate dehydrogenase complex subunit D)
- VCP (valosin containing protein)
- VHL (von Hippel-Lindau tumor suppressor)
- SLC25A11 (solute carrier family 25 member 11)
- DKK1 (dickkopf Wnt signaling pathway inhibitor 1)
- KIF1B (kinesin family member 1B)
- SDHAF2 (succinate dehydrogenase complex assembly factor 2)
- TMEM127 (transmembrane protein 127)

Score below 0.1, mostly text-mined (1):
- SOST (sclerostin)
